Birdshot chorioretinopathy
Homo sapiens, Orphanet rare diseases and associated genes

Birdshot chorioretinopathy is a posterior uveitis characterized by multiple cream-colored, hypopigmented choroidal lesions in the fundus and a strong association with HLA-A29 and clinically presenting with blurred vision, floaters, photopsia, scotoma and nyctalopia.

Identifier: ORPHA:179
Parent terms: is a Non-infectious posterior uveitis; is a Rare inflammatory choroidal disorder

Associated genes (1):
- HLA-A (major histocompatibility complex, class I, A): major susceptibility factor, PMID:24474930
